Organism: Homo sapiens
Source: Human Reference Atlas ASCT+B tables
Organ: prostate
References: doi:10.1002/path.5751

Gene markers (3):
- SCG2 (secretogranin II)
- GRP (gastrin releasing peptide)
- CHGA (chromogranin A)

Cell type: neuroendocrine epithelia, prostate
Located in: prostate epithelium
